Organism: Mus musculus
Source: Mouse Genome Informatics, Mammalian Phenotype annotations of single-gene genotypes

Genes whose perturbation gives this phenotype (2):
- Adam17 (a disintegrin and metallopeptidase domain 17): Adam17<tm1Imx>/Adam17<tm1Imx> PMID:12773386
- Hbegf (heparin-binding EGF-like growth factor): Hbegf<tm2Mek>/Hbegf<tm2Mek> PMID:14597776; Hbegf<tm1Dcl>/Hbegf<tm1Dcl> PMID:12773386; Hbegf<tm1.1Mek>/Hbegf<tm1.1Mek> PMID:12621152

Further genes annotated to more specific terms (3):
Ptpn11, Smad6, Idua

Phenotype: enlarged atrioventricular valve
an increase in the total area occupied by either one or both of the atrioventricular valves
Identifier: MP:0031570
Synonyms: enlarged atrioventricular valves; enlarged AV valve; increased atrioventricular valve size; increased AV valve size
Parent terms: is a abnormal atrioventricular valve morphology
Child terms with annotated genes: enlarged mitral valve (4); enlarged tricuspid valve (2); atrioventricular valve hyperplasia (1)
